PMC5552680-41598 2017 8329 MOESM2 ESM.xlsx-Up regulated-ENSEMBL GENE ID
Homo sapiens, Enrichr library Rummagene signatures

Study: PMC5552680
Set type: gene sets mined from supplementary tables of open-access papers
Resource: https://rummagene.com/

Labelled up (981):
ABCC3, ABCD3, ABLIM1, ACAD10, ACOT7, ADAM10, ADAM15, ADAM9, ADGRG6, AFF3, AGAP1, AGAP3, AGFG1, AGPAT3, AGR2, AGRN, AGTRAP, AHNAK2, AIP, AK2, AKIRIN2, AKR1C1, AKR1C2, AKR1C3, AKR1C4,
AKT1S1, ALKBH7, AMMECR1, ANK2, ANKFY1, ANLN, ANP32E, APH1A, APLP2, ARF6, ARFGEF1, ARFGEF2, ARFIP1, ARG2, ARHGAP29, ARHGAP5, ARHGDIA, ARHGEF2, ARID1A, ARIH2, ASAH1, ASAP3, ASCC1, ASCL1, ASNS,
ASPH, ASPM, ASS1, ASXL2, ATF2, ATL2, ATP11A, ATP13A3, ATP2B4, ATP6V1C1, AURKB, BACE2, BARD1, BAX, BCAT2, BCL2L1, BCL2L13, BHLHE41, BIRC5, BLVRA, BPNT1, BRCA1, BRIP1, BSG, BTF3L4,
BTG2, BUB1, BUB1B, C1QBP, CAB39, CALU, CAMKK2, CANX, CAPRIN1, CARNMT1, CARS1, CASP8, CBFA2T2, CBFB, CBS, CBX4, CBX5, CCDC122, CCDC125, CCDC22, CCDC88A, CCNA2, CCNB1, CCNB2, CCNE2,
CCNF, CCNL2, CCT2, CD276, CD320, CD44, CD46, CD55, CD99L2, CDC20, CDC42EP4, CDC42SE2, CDC50A, CDC5L, CDC6, CDC7, CDCA2, CDCA3, CDCA8, CDH1, CDK1, CDK13, CDK2, CDK5RAP2, CDKAL1,
CDKN2A, CDKN2B, CDKN3, CDS2, CDV3, CEACAM1, CEACAM5, CEACAM6, CEACAM7, CELF1, CELSR1, CENPA, CENPF, CEP20, CEP295, CEP55, CEP97, CFL2, CHCHD3, CHEK1, CHP1, CHRDL1, CHRM3, CHRNA4, CIRBP,
CIZ1, CKAP5, CLDN1, CLEC2D, CLIC4, CLK4, CMBL, CNNM2, CNOT1, CNOT3, CNOT6L, CNR1, COL11A1, COL4A6, COPA, CPD, CPN1, CPNE3, CPVL, CREB1, CRIP2, CRKL, CRTAP, CRYZL1, CTDSPL2,
CTH, CTLA4, CTNNA1, CTTN, CYB5R3, CYB5R5, CYC1, CYRIB, CYTH3, DAPK1, DAZAP2, DBT, DCAF15, DDIT4, DDIT4L, DDR2, DDX11, DDX11L8, DDX12P, DDX17, DDX3X, DDX42, DEPDC1, DEPDC1B, DESI2,
DHCR7, DHPS, DHX36, DHX9, DIS3L2, DLAT, DLEC1, DLG1, DLGAP5, DOCK5, DOCK6, DPP9, DSG2, DST, DSTYK, DTL, DTNA, DTNBP1, DUS3L, DUSP19, DUSP3, DVL2, DYNC2H1, E2F7, ECI1,
ECT2, EEF1A2, EFNA5, EHMT1, EHMT2, EIF2S3, EIF2S3B, EIF3B, EIF4B, EIF4EBP1, EIF4G1, EIF5A, EIF5AL1, ELAVL1, ELL, ELMO2, EML2, EML4, ENKD1, ENO1, ENSA, EPAS1, EPCAM, EPHA3, EPHA4,
EPHX1, EPRS1, ERBB2, ERLIN1, ESPL1, ESYT2, ETNK1, ETS1, ETV1, ETV4, EXO1, EXOC4, EXOC5, EXOC6, EXOSC2, EYA4, EZH2, EZR, F11R, F12, FADS2, FADS3, FAF1, FAH, FAHD2A,
FAHD2B, FAM161A, FAM168B, FARSB, FAXC, FBXO28, FBXO38, FBXW11, FEN1, FERMT2, FGF12, FGF13, FIP1L1, FLAD1, FLII, FLNA, FLNB, FLOT2, FLYWCH1, FNBP1L, FOXK2, FOXM1, FOXRED2, FRMD4A, FSD1L,
FUS, FYCO1, FYTTD1, FZD6, G2E3, G3BP1, G3BP2, G6PD, GADD45GIP1, GANAB, GART, GAS2L3, GATD3, GDI2, GEMIN8, GEN1, GFM2, GFRA1, GGA2, GGH, GINS1, GLE1, GLS, GM2A, GNA13,
GNG12, GNG4, GNL3L, GNS, GOPC, GPM6B, GPR39, GPSM2, GRB10, GRB7, GRIN2A, GRK2, GRPEL2, GSK3B, GSN, GSR, GSTM4, GSTT2, GSTT2B, GTF2F1, GTF2H2, GTF2H2C, GTF2H2C_2, GTPBP2, GTSE1,
GUF1, HACD2, HACD3, HADHA, HEY1, HIBADH, HINT3, HIPK1, HJURP, HKDC1, HMGB2, HMGB3, HMMR, HNRNPC, HNRNPCL1, HNRNPCL2, HNRNPCL4, HNRNPH1, HNRNPU, HOXA7, HOXD4, HOXD8, HP1BP3, HPCAL1, HPS3,
HPSE, HS6ST2, HSF1, HSP90AA1, HSP90AA4P, HSP90AB1, HSP90AB3P, HSPA4, HSPD1, IAH1, ICE2, ID4, IFI27, IFI27L1, IFI27L2, IFI44L, IFIH1, IFIT2, IGF2BP2, IGSF3, IL13RA1, IL1A, IL6ST, ILF3, INF2,
INHBE, IQGAP1, IQGAP3, IRAK1, ISYNA1, ITGA10, ITGB1BP1, ITGB4, ITGB8, ITPR3, JUND, KBTBD2, KCNT2, KCTD5, KDM1B, KDM5A, KDM6A, KICS2, KIF11, KIF14, KIF15, KIF18B, KIF20A, KIF22, KIF23,
KIF2C, KIF4A, KIF4B, KLF5, KLF6, KLHL24, KNL1, KRT80, LAMA5, LAMB1, LAMP1, LAPTM4B, LARP4B, LBR, LDLR, LEPR, LGALS1, LGALS3BP, LIMD1, LIN7C, LMLN, LMNB1, LONP1, LPP, LRATD2,
LRCH3, LRPPRC, LRRFIP1, LRSAM1, LSM11, LSM2, LSM4, LSS, LURAP1L, LY6E, MACROD1, MAD2L1, MAGEA1, MAGEA10, MAGEA11, MAGEA12, MAGEA2, MAGEA2B, MAGEA3, MAGEA4, MAGEA6, MAGEA8, MAGEA9, MAGEA9B, MAGEC2,
MAP2K2, MAP3K1, MAP3K2, MAP3K7, MAPK1, MAPK14, MAPKAPK3, MAT2A, MAU2, MAVS, MAZ, MBIP, MBNL1, MBNL2, MBTPS2, MCAM, MCCC2, MCL1, MCM10, MCM2, MCM3AP, MCM4, MCM5, MCM7, MDM2,
MDM4, MEF2C, MELTF, MET, MEX3C, MFAP3, MFN1, MFN2, MGAT4B, MKI67, MKLN1, MKRN2, MND1, MNS1, MOCS3, MOV10, MPHOSPH9, MRPL30, MRPL43, MRPL44, MRPS12, MRPS18B, MRPS2, MSH6, MTA1,
MTMR1, MTREX, MTUS1, MVK, MYBL1, MYBL2, MYSM1, NADK, NAMPT, NAP1L4, NBEAL2, NBR1, NCAM1, NCAPG, NCAPG2, NCAPH, NCBP2, NCBP2L, NCKIPSD, NCOA2, NCOR1, NDC1, NDC80, NDFIP2, NECAB3,
NEK2, NELFCD, NEMP1, NETO2, NF1, NFATC3, NFE2, NFE2L2, NFYB, NGEF, NHSL1, NIBAN1, NIPA1, NIPSNAP1, NMD3, NNT, NOLC1, NONO, NOTCH2, NPY, NQO1, NR2F6, NRN1, NRP2, NSD2,
NSMAF, NT5C, NUDT21, NUF2, NUMA1, NUP210, NUP98, NUPR1, NUSAP1, OBSCN, OIP5, OSBPL10, OSBPL6, OSMR, P4HB, PACRGL, PAICS, PALMD, PALS1, PARP1, PATZ1, PAX8, PBK, PCBD1, PCIF1,
PCLAF, PDCD5, PDE7A, PDGFC, PDLIM3, PDLIM5, PDP2, PDPR, PDXDC1, PDXDC2P, PDZK1, PDZK1P1, PFN1, PGRMC1, PHB1, PHGDH, PIK3C2A, PITX1, PITX2, PKM, PKMYT1, PKN2, PLAC8, PLAU, PLD1,
PLEC, PLEKHB1, PLEKHH1, PLK1, PLK2, PLPBP, PLXNB1, PNISR, PNRC2, POGZ, POLD1, POLDIP3, POLE, POLH, POLQ, POLR1C, POLRMT, POMGNT1, PON1, PPARA, PPFIBP1, PPIE, PPIF, PPP1R9A, PPP2R2C,
PPP2R5D, PPP4R3A, PQBP1, PRDX5, PREPL, PRKAB1, PRKAR1A, PRKAR2A, PRP4K, PRPF6, PRPSAP1, PRR14, PRRC2C, PRSS33, PSAT1, PSCA, PSEN1, PSG1, PSG3, PSG4, PSG6, PSG7, PSG8, PSG9, PSIP1,
PSMC3, PSPC1, PTBP1, PTGES, PTGR1, PTPN11, PTPN12, PTPN5, PTPRA, PTPRG, PTPRJ, PTPRS, PVR, PXN, RAB5A, RAB6A, RAB6C, RAB6D, RAB8B, RABEP1, RABGAP1L, RABIF, RAD21, RAD23A, RAD54L,
RALGAPA2, RALGPS2, RANBP2, RANGAP1, RASAL2, RASGEF1A, RBFOX2, RBM22, RBM33, RBM48, RBM5, RBP7, RC3H1, RC3H2, RCC1, RDX, REEP3, REPIN1, RERE, RFC5, RFXANK, RGS20, RHBDD2, RHBDF1, RHOA,
RHOB, RHOBTB3, RHPN2, RHPN2P1, RIBC2, RIGI, RIMKLB, RIPK4, RNF144B, RNF157, RPAP3, RPS21, RRBP1, RRM1, RRM2, RXRB, S100A10, SACK1D, SAE1, SAFB, SAMD4B, SAMHD1, SCARB1, SCARB2, SCD,
SCEL, SCYL2, SEC61A1, SEC63, SENP1, SEPTIN2, SETD3, SETD5, SFXN4, SH3GLB2, SHCBP1, SHMT1, SHMT2, SIAH1, SIK3, SIKE1, SKA1, SKAP2, SKIC3, SKP2, SLAIN2, SLC16A1, SLC19A1, SLC22A23, SLC25A23,
SLC25A37, SLC25A39, SLC27A2, SLC38A10, SLC39A14, SLC39A6, SLC3A2, SLC48A1, SLC52A1, SLC52A2, SLC7A11, SLC7A5, SLFN11, SLFN13, SLITRK6, SLMAP, SMAD1, SMAD3, SMARCC1, SMARCC2, SMC3, SMC4, SMG7, SMURF1, SNAP23,
SNAPC1, SNTB1, SNX19, SNX27, SNX7, SORCS3, SORT1, SOS2, SP1, SP110, SPAG5, SPAST, SPATA6, SPATC1L, SPC25, SPG7, SPIRE1, SPP1, SPRR3, SPTBN1, SPTLC1, SQLE, SRGAP2, SRPRA, SRRT,
SRSF1, SRSF3, SRSF4, SSR1, SSRP1, STAT1, STAT2, STAT5B, STEAP3, STON2, STX16, STX3, STYX, SUPT16H, SUSD2, SWAP70, SYNGR2, SYT12, TAC1, TACC3, TAF6L, TAF9B, TAOK1, TBCD, TBL1XR1,
TCAIM, TCEA2, TCF3, TECR, TENT2, TENT5B, TFAP2A, TFE3, TFRC, TGFA, THNSL1, THRAP3, TIA1, TIMELESS, TIMM44, TJP1, TK1, TKT, TLE1, TMCC1, TMED2, TMEM106C, TMEM121, TMEM234, TMEM255A,
TMEM259, TMEM38B, TMEM53, TMEM9, TMEM97, TMOD3, TMPO, TMTC1, TMTC4, TMX1, TNC, TNFRSF10A, TNFRSF10B, TNFRSF10C, TNFRSF10D, TNNT1, TNRC6C, TOP2A, TP53, TP63, TPD52, TPR, TPX2, TRA2A, TRAK1,
TRAM1, TRIB3, TRIM16, TRIM16L, TRIM2, TRIM47, TRIO, TROAP, TRRAP, TSN, TSPAN12, TSPAN2, TTK, TUBGCP2, TUSC3, TUT7, TWF1, TXLNG, TYMS, TYRO3, TYSND1, UBA6, UBE2C, UBE2H, UBE2T,
UBE3C, UBE4B, UBR4, UBTF, UBXN4, UBXN6, UCKL1, UEVLD, UGCG, UNC93B1, UPF3A, UQCRC1, USP10, USP19, USP21, USP34, USP42, VAMP3, VARS1, VDAC1, VEGFA, VMP1, VPS26C, VPS35, WAPL,
WARS2, WASL, WBP11, WDR1, WDR48, WDR59, WDR6, WDR76, WDTC1, WSB1, WWP2, XPO1, XPO5, XPO7, XRCC5, XRN2, YKT6, YWHAE, YWHAZ, ZBTB18, ZBTB38, ZDHHC5, ZFP36L2, ZMYND11, ZNF24,
ZNF277, ZNF317, ZNF644, ZNF655, ZNF692, ZSWIM7
